cytokinetic process
Pseudomonas aeruginosa PAO1, Gene Ontology annotations

A cellular process that is involved in cytokinesis (the division of the cytoplasm of a cell and its separation into two daughter cells).

Identifier: GO:0032506
Parent terms: is a cell cycle process; part of cytokinesis
Child terms with annotated genes: division septum site selection (2); cytokinesis, division site positioning (1); cell septum assembly (7)
Aspect: biological process
Evidence codes: IBA biological aspect of ancestor; IEA electronic annotation

Genes annotated directly (2):
- minD (cell division inhibitor MinD): involved in, IEA
- PA3110 (hypothetical protein): involved in, IBA

Further genes annotated to more specific terms (7):
ftsQ, ftsZ, minC, minE, PA5227, PA5492, zipA
